microRNA set: CUGCAUU
Species: Sus scrofa
Database: miEAA, miRBase Seed family mature

microRNAs (1):
- ssc-miR-20a-3p
